Gene list: Alpers syndrome
Species: Homo sapiens
Database: Enrichr library Rare Diseases GeneRIF Gene Lists
Set type: genes associated with a disease
Resource: https://www.ncbi.nlm.nih.gov/gene/about-generif

Genes (17):
ALPG, APOB, AQP4, CARS2, FARS2, IAPP, NARS2, PARS2, POLG, POLG2, PRNP, RARB, SLC25A4, SUCLA2, SUCLG1, TWNK, WT1
